Organism: Rattus norvegicus
Source: Gene Ontology annotations
Aspect: biological process
Further genes annotated only to more specific terms: 379
Evidence codes: IBA biological aspect of ancestor; IEA electronic annotation; ISO sequence orthology

Genes annotated directly (1):
- Pgm5 (phosphoglucomutase 5): involved in, IBA

Genes annotated directly: involved in, IEA (4):
Hey2 Tgfb2 Hey1 Heyl

Genes annotated directly: acts upstream of or within, ISO (4):
Eya1, Eya2, Ifrd1, Shh

GO term: striated muscle tissue development
The process whose specific outcome is the progression of a striated muscle over time, from its formation to the mature structure. Striated muscle contain fibers that are divided by transverse bands into striations, and cardiac and skeletal muscle are types of striated muscle. Skeletal muscle myoblasts fuse to form myotubes and eventually multinucleated muscle fibers. The fusion of cardiac cells is very rare and can only form binucleate cells.
Identifier: GO:0014706
Parent terms: is a muscle tissue development
Child terms with annotated genes: pulmonary myocardium development (3); skeletal muscle tissue development (176); cardiac muscle tissue development (223)
